Organism: Pseudomonas aeruginosa PAO1
Source: Gene Ontology annotations
Aspect: biological process
Evidence codes: IEA electronic annotation

Genes annotated directly (1):
- PA4113 (sugar efflux transporter): involved in, IEA

Further genes annotated to more specific terms (13):
- fruA (PTS system fructose-specific transporter subunit IIBC)
- fruI (PTS system fructose-specific transporter subunit FruI)
- glpF (glycerol uptake facilitator protein)
- PA0241 (major facilitator superfamily transporter)
- PA1051 (transporter)
- PA2004 (hypothetical protein)
- PA2322 (gluconate permease)
- PA2341 (maltose ABC transporter ATP-binding protein)
- PA3760 (N-acetyl-D-glucosamine phosphotransferase system transporter)
- PA3761 (N-acetyl-D-glucosamine phosphotransferase system transporter)
- PA4466 (phosphoryl carrier protein)
- ptsN (nitrogen regulatory IIA protein)
- ptsP (phosphoenolpyruvate-protein phosphotransferase PtsP)

GO term: carbohydrate transmembrane transport
The process in which a carbohydrate is transported across a membrane.
Identifier: GO:0034219
Synonyms: carbohydrate membrane transport; transmembrane carbohydrate transport
Parent terms: is a carbohydrate transport; is a transmembrane transport
Child terms with annotated genes: monosaccharide transmembrane transport (1); hexuronide transmembrane transport (1); glycerol transmembrane transport (1); gluconate transmembrane transport (3); carbohydrate import across plasma membrane (7); maltose transmembrane transport (1)
